phospholipid metabolic process
Homo sapiens, Harmonizome dataset GO Biological Process Annotations 2025

The chemical reactions and pathways involving phospholipids, any lipid containing phosphoric acid as a mono- or diester. (Gene Ontology, GO_0006644)

Link: http://amigo.geneontology.org/amigo/term/GO:0006644
Set type: biological process
Association: gene-biological process associations from curated gene annotations
Measurement: association by literature curation

Genes (70):
ABCA2, ABHD12, ACP6, AGPAT1, AGPAT2, AGPAT3, AGPAT4, AGPAT5, ALOX15B, ANGPTL3, APOA2, CLN8, CYP2W1, ENPP2, ENPP7, FDFT1, FITM1, FITM2, FLVCR1, GDE1, GPAM, GPAT2, GPX4, IDI2, LCAT,
LGALS13, LIPG, LPCAT1, LPCAT4, LPL, MBOAT1, MUSK, PCYT2, PGP, PIP4P1, PIP5K1A, PLA2G15, PLA2G2A, PLA2G2D, PLA2G2E, PLA2G3, PLA2G4C, PLA2G5, PLAA, PLAAT3, PLAAT4, PLB1, PLBD1, PLBD2, PLCB2,
PLCD1, PLD2, PLPP1, PLPP2, PLPP3, PLPP4, PLPP5, PLPP6, PLPPR1, PLPPR2, PLPPR3, PLPPR4, PLPPR5, PNLIPRP2, PNPLA3, PRKCSH, SMPD1, SMPD2, SMPD3, TIPE3
